Gene list: positive regulation of embryonic development (GO:0040019)
Species: Caenorhabditis elegans
Database: WormEnrichr library GO Biological Process 2018
Set type: genes annotated to a Gene Ontology biological process

Genes (24):
spd-5, epg-8, laf-1, zyg-1, tsp-12, npp-1, ama-1, xpf-1, tsp-14, oma-2, mus-81, csp-3, ced-9, sem-2, src-1, slx-1, sig-7, pdi-3, atx-2, dbt-1, puf-5, vbh-1, szy-20, oma-1
